# RP11-384O8.1

Organism: Homo sapiens
Source: miEAA, NPInter mature

microRNAs (2):
- hsa-miR-190a-5p
- hsa-miR-190b-5p
